Disease: Saethre-Chotzen syndrome
Species: Rattus norvegicus
Database: Rat Genome Database disease ontology annotations
Description: An acrocephalosyndactylia that has material basis in a genetic mutation in the TWIST1 gene which results in premature fusion located in skull.
Identifier: DOID:14768
Synonyms: acrocephalosyndactylies, type 3; acrocephalosyndactylies, type III; acrocephalosyndactyly III; acrocephalosyndactyly type III; ACS3; ACS III
Parent terms: is a autosomal dominant disease; is a acrocephalosyndactylia
Evidence codes: ISO sequence orthology; ISS sequence or structural similarity

Genes annotated directly (3):
- Fgfr3 (fibroblast growth factor receptor 3): ISO from ClinVar PMID:10053006
- Fgfr2 (fibroblast growth factor receptor 2): ISO from OMIM; ISO from ClinVar PMID:10067911
- Twist1 (twist family bHLH transcription factor 1): ISO from OMIM; ISO from ClinVar PMID:10094188; ISO from CTD PMID:11474656; 1 more
